Lemniscomys barbarus: curated Gene Ontology annotations
Source: UniProt-GOA
Evidence codes: ISS sequence or structural similarity

mitochondrial inner membrane (cellular component, GO:0005743)
- MT-CO2 (Cytochrome c oxidase subunit 2): located in, ISS

respiratory chain complex IV (cellular component, GO:0045277)
- MT-CO2: part of, ISS

cytochrome-c oxidase activity (molecular function, GO:0004129)
- MT-CO2: enables, ISS; contributes to, ISS
